microRNA set: LRRC15
Species: Homo sapiens
Database: miEAA, miRTarBase mature

microRNAs (29):
hsa-miR-1266-3p, hsa-miR-150-5p, hsa-miR-299-5p, hsa-miR-124-3p, hsa-miR-2116-3p, hsa-miR-9-5p, hsa-miR-4650-5p, hsa-miR-2115-5p, hsa-miR-1972, hsa-miR-548az-3p, hsa-miR-3121-5p, hsa-miR-4713-5p, hsa-miR-4717-5p, hsa-miR-548e-3p, hsa-miR-135b-5p, hsa-miR-7977, hsa-miR-6849-3p, hsa-miR-5692a, hsa-miR-548ar-3p, hsa-miR-659-3p, hsa-miR-532-3p, hsa-miR-6716-5p, hsa-miR-548f-3p, hsa-miR-5582-3p, hsa-miR-135a-5p,
hsa-miR-6815-3p, hsa-miR-29b-2-5p, hsa-miR-6783-5p, hsa-miR-548a-3p
